familial hypocalciuric hypercalcemia 3
Homo sapiens, Alliance of Genome Resources disease annotations

A familial hypocalciuric hypercalcemia that has material basis in heterozygous mutation in the AP2S1 gene on chromosome 19q13.

Identifier: DOID:0060702
Synonyms: AP2S1-RELATED CONDITION; familial benign hypercalcemia, Oklahoma type; familial benign hypercalcemia, Oklahoma variant; familial benign hypercalcemia, type III; familial hypocalciuric hypercalcemia type 3; familial hypocalciuric hypercalcemia type III
Parent terms: is a familial hypocalciuric hypercalcemia
Evidence codes: IAGP association of genotype and phenotype

Associated genes (1):
- AP2S1 (adaptor related protein complex 2 subunit sigma 1): implicated, IAGP
